Organism: Rattus norvegicus
Source: Alliance of Genome Resources disease annotations
Evidence codes: IEA electronic annotation

Associated genes (1):
- Terb2 (telomere repeat binding bouquet formation protein 2): implicated via orthology, IEA based on TERB2 (Hsa)

Disease: spermatogenic failure 59
A spermatogenic failure that is characterized by male infertility due to nonobstructive azoospermia that has material basis in homozygous or compound heterozygous mutation in the TERB2 gene on chromosome 15q21.1.
Identifier: DOID:0112357
Synonyms: SPGF59
Parent terms: is a autosomal recessive disease; is a spermatogenic failure; is a azoospermia
